Organism: Arabidopsis thaliana
Source: Gene Ontology annotations
Aspect: molecular function
Evidence codes: IBA biological aspect of ancestor; IDA direct assay; IEA electronic annotation

Genes annotated directly (8):
- AT3G43230 (RING/FYVE/PHD-type zinc finger family protein): enables, IBA
- AT5G24240: enables, IDA PMID:25879253
- AT5G65480 (uncharacterized protein): enables, IDA PMID:23776660
- DRP3A (dynamin-related protein 3A): enables, IDA PMID:11706203
- PDK1 (3'-phosphoinositide-dependent protein kinase 1): enables, IDA PMID:10371193
- PRAF1 (Regulator of chromosome condensation (RCC1) family with FYVE zinc finger domain-containing protein): enables, IDA PMID:11563980
- SFC (ARF GTPase-activating protein): enables, IDA PMID:15743878
- SNX1 (sorting nexin 1): enables, IEA; IBA

Genes annotated directly: enables, IEA (18):
- AT1G06210 (ENTH/VHS/GAT family protein)
- AT1G15240 (phox (PX) domain-containing protein)
- AT1G21380 (Target of Myb protein 1)
- AT1G76970 (Target of Myb protein 1)
- AT2G15900 (phox domain-containing protein)
- AT2G25350 (Phox (PX) domain-containing protein)
- AT2G38410 (ENTH/VHS/GAT family protein)
- AT3G08790 (ENTH/VHS/GAT family protein)
- AT3G15920 (Phox (PX) domain-containing protein)
- AT3G16270 (ENTH/VHS family protein)
- AT3G48195 (Phox (PX) domain-containing protein)
- AT4G32160 (Phox (PX) domain-containing protein)
- AT4G32760 (ENTH/VHS/GAT family protein)
- AT5G01760 (ENTH/VHS/GAT family protein)
- AT5G16880 (Target of Myb protein 1)
- AT5G63640 (ENTH/VHS/GAT family protein)
- SNX2a (sorting nexin 2A)
- SNX2b (sorting nexin 2B)

GO term: phosphatidylinositol binding
Binding to an inositol-containing glycerophospholipid, i.e. phosphatidylinositol (PtdIns) and its phosphorylated derivatives.
Identifier: GO:0035091
Synonyms: phosphoinositide binding
Parent terms: is a anion binding
